microRNA set: GO0019903 protein phosphatase binding
Species: Mus musculus
Database: miEAA, miRWalk GO mature

microRNAs (32):
mmu-let-7b-5p mmu-miR-124-3p mmu-miR-125b-5p mmu-miR-136-5p mmu-miR-149-5p mmu-miR-15a-5p mmu-miR-16-5p mmu-miR-17-5p mmu-miR-181a-1-3p mmu-miR-181a-5p mmu-miR-195a-5p mmu-miR-200a-3p mmu-miR-210-3p mmu-miR-223-3p mmu-miR-26a-5p mmu-miR-297a-5p mmu-mir-29a mmu-miR-301b-3p mmu-miR-30a-5p mmu-miR-30e-5p mmu-miR-324-3p mmu-miR-340-5p mmu-miR-34a-5p mmu-miR-34b-5p mmu-miR-34c-5p
mmu-miR-362-5p mmu-miR-425-5p mmu-miR-449a-5p mmu-miR-497a-5p mmu-miR-503-5p mmu-miR-758-3p mmu-miR-9-5p
